Organism: Homo sapiens
Source: Enrichr library lncHUB lncRNA Co-Expression
Set type: genes whose expression correlates most with the named gene across public RNA-seq samples
Resource: https://amp.pharm.mssm.edu/lnchub/

Genes (100):
FAM149A, MFSD8, FLT1, KSR1, LDB2, KRABD3, NRIP2, SEMA5B, ENPEP, GALNT14, JADE1, ESM1, FAM13A, NR3C2, NUMB, SLC16A4, NPHP3-ACAD11, SLC3A1, FCHO2, ZNF395, ENPP3, RCBTB2, CREBRF, ARHGEF12, WASHC4,
TGOLN2, PKD2, COL23A1, UBA5, ARHGAP24, CLK4, NOTCH4, KANSL1L, NPR3, SLC28A1, CRIM1, EGLN3, ZNF366, EPS8, BIVM-ERCC5, ACADL, MTR, ANGPTL4, AFF1, RBL2, SLC6A13, SEC14L6, TMEM37, ZNF33B, HILPDA,
SETD3, MLYCD, POLK, TLR3, POFUT4, FBXO16, ASPA, SCARF1, NRP1, PECAM1, ANO6, SNRK, ALPK2, PRKAA2, TFEC, ZNF611, MYO9A, ANKRD13A, KDR, PHKA2, BLTP1, PLIN2, SLC6A3, EPB41L4A, SH3BP2,
NR3C1, ARHGEF28, GIT2, INSR, RAPGEF2, TM4SF18, SLC16A12, KBTBD11, LRRC70, CES4A, RBM43, FBXL5, CNDP2, SLC15A4, SMPDL3A, INSIG2, CDC42SE2, ARRDC3, TXNIP, CDK18, FZD4, ARHGAP42, CFLAR, KLHL36, ACAD11

Gene set: FAM13A-AS1
